Disease: myoclonic epilepsy in infancy
Species: Homo sapiens
Database: GenCC gene-disease validity submissions
Identifier: MONDO:0100566

Genes (3):
- SCN8A (sodium voltage-gated channel alpha subunit 8): supportive (autosomal recessive, Orphanet) PMID:29726066
- TBC1D24 (TBC1 domain family member 24): supportive (autosomal recessive, Orphanet) PMID:20727515
- CPLX1 (complexin 1): supportive (autosomal recessive, Orphanet) PMID:28422131
